Med13
Mus musculus, miEAA, miRTarBase mature

microRNAs (4):
mmu-miR-129-5p, mmu-miR-335-3p, mmu-miR-340-5p, mmu-miR-5101
